single_gene_3 iModulon
Pseudomonas syringae pv. tomato DC3000, iModulonDB, dataset modulome

Function: genes of unknown function
Category: Noise
Method: independent component analysis of an RNA expression compendium
Expression variance explained: 0.14%

Member genes:
- PSPTO_RS02635: DUF1534 domain-containing protein
- PSPTO_RS11875: DUF1534 domain-containing protein
- PSPTO_RS19070: DUF2256 domain-containing protein [Function unknown]
- PSPTO_4055: hypothetical protein
- PSPTO_RS25895: DUF1534 domain-containing protein
